GO term: gap junction hemi-channel activity
Species: Danio rerio
Database: Gene Ontology annotations
Description: A wide pore channel activity that enables the transport of a solute across a membrane via a gap junction hemi-channel. Two gap junction hemi-channels coupled together form a complete gap junction.
Identifier: GO:0055077
Synonyms: connexon channel activity
Parent terms: is a wide pore channel activity; part of gap junction channel activity
Aspect: molecular function
Evidence codes: IDA direct assay; IMP mutant phenotype

Genes annotated directly (5):
- gja10b (gap junction protein alpha 10 b): enables, IMP PMID:22357795
- gja1b (gap junction protein alpha 1b): enables, IDA PMID:17599838
- gja3 (gap junction protein, alpha 3): enables, IDA PMID:15213236
- gjd2b (gap junction protein delta 2b): enables, IDA PMID:15282192
- gjd6 (gap junction protein delta 6): enables, IDA PMID:18337497
